NAP1L4 (nucleosome assembly protein 1 like 4)
Homo sapiens, RegNetwork

Targets (7):
CSNK2A1, CSNK2A2, EP300, H2AC8, H2BC21, H3-4, H4C14
